microRNA set: RP11-477D19.2
Species: Homo sapiens
Database: miEAA, NPInter mature

microRNAs (6):
- hsa-miR-106a-3p
- hsa-miR-149-3p
- hsa-miR-221-3p
- hsa-miR-3064-3p
- hsa-miR-370-3p
- hsa-miR-6504-3p
